Organism: Homo sapiens
Source: DGIdb

Targets (9):
- CASP1 (caspase 1): TTD
- CASP3 (caspase 3): DTC
- EHMT2 (euchromatic histone lysine methyltransferase 2): DTC
- EYA2 (EYA transcriptional coactivator and phosphatase 2): DTC
- HSP90AA1 (heat shock protein 90 alpha family class A member 1): DTC
- HSP90AB1 (heat shock protein 90 alpha family class B member 1): DTC
- IL1B (interleukin 1 beta): TTD, TdgClinicalTrial
- IL1RN (interleukin 1 receptor antagonist): TdgClinicalTrial
- NFE2L2 (NFE2 like bZIP transcription factor 2): DTC

Compound: DIACETYLRHEIN
